endosome to lysosome transport (GO:0008333)
Homo sapiens, miEAA, GO Annotations indirect mature

microRNAs (686):
hsa-let-7a-2-3p, hsa-let-7a-5p, hsa-let-7b-5p, hsa-let-7c-3p, hsa-let-7c-5p, hsa-let-7d-3p, hsa-let-7d-5p, hsa-let-7e-3p, hsa-let-7e-5p, hsa-let-7f-2-3p, hsa-let-7f-5p, hsa-let-7g-3p, hsa-let-7g-5p, hsa-let-7i-5p, hsa-miR-1-3p, hsa-miR-101-5p, hsa-miR-103a-3p, hsa-miR-106a-3p, hsa-miR-106a-5p, hsa-miR-106b-5p, hsa-miR-107, hsa-miR-1178-3p, hsa-miR-1183, hsa-miR-1185-1-3p, hsa-miR-1185-2-3p,
hsa-miR-1185-5p, hsa-miR-122-5p, hsa-miR-1224-3p, hsa-miR-122b-5p, hsa-miR-1233-5p, hsa-miR-1234-3p, hsa-miR-124-3p, hsa-miR-1245a, hsa-miR-1247-3p, hsa-miR-1249-5p, hsa-miR-1250-3p, hsa-miR-125b-5p, hsa-miR-1273c, hsa-miR-1273h-5p, hsa-miR-1277-5p, hsa-miR-1284, hsa-miR-1286, hsa-miR-1289, hsa-miR-129-5p, hsa-miR-1293, hsa-miR-1301-3p, hsa-miR-1304-3p, hsa-miR-1304-5p, hsa-miR-1307-3p, hsa-miR-130a-3p,
hsa-miR-130b-3p, hsa-miR-132-3p, hsa-miR-1321, hsa-miR-134-3p, hsa-miR-139-5p, hsa-miR-140-5p, hsa-miR-143-3p, hsa-miR-143-5p, hsa-miR-1468-3p, hsa-miR-1470, hsa-miR-148a-3p, hsa-miR-148b-3p, hsa-miR-149-3p, hsa-miR-149-5p, hsa-miR-150-5p, hsa-miR-152-3p, hsa-miR-153-5p, hsa-miR-154-5p, hsa-miR-155-5p, hsa-miR-15a-5p, hsa-miR-15b-5p, hsa-miR-16-5p, hsa-miR-17-3p, hsa-miR-17-5p, hsa-miR-181a-3p,
hsa-miR-181a-5p, hsa-miR-181b-5p, hsa-miR-181c-5p, hsa-miR-181d-5p, hsa-miR-1825, hsa-miR-1827, hsa-miR-185-5p, hsa-miR-186-3p, hsa-miR-186-5p, hsa-miR-18a-5p, hsa-miR-18b-5p, hsa-miR-1908-5p, hsa-miR-190a-3p, hsa-miR-1910-3p, hsa-miR-1915-3p, hsa-miR-192-5p, hsa-miR-195-5p, hsa-miR-197-3p, hsa-miR-1976, hsa-miR-199a-3p, hsa-miR-199b-3p, hsa-miR-19a-3p, hsa-miR-19a-5p, hsa-miR-19b-1-5p, hsa-miR-19b-2-5p,
hsa-miR-19b-3p, hsa-miR-200b-3p, hsa-miR-200c-3p, hsa-miR-202-3p, hsa-miR-202-5p, hsa-miR-203a-3p, hsa-miR-204-3p, hsa-miR-204-5p, hsa-miR-2052, hsa-miR-2053, hsa-miR-20a-5p, hsa-miR-20b-3p, hsa-miR-20b-5p, hsa-miR-21-5p, hsa-miR-210-3p, hsa-miR-211-3p, hsa-miR-211-5p, hsa-miR-2115-3p, hsa-miR-2115-5p, hsa-miR-212-3p, hsa-miR-214-5p, hsa-miR-215-5p, hsa-miR-218-2-3p, hsa-miR-218-5p, hsa-miR-219b-3p,
hsa-miR-221-3p, hsa-miR-222-3p, hsa-miR-223-3p, hsa-miR-223-5p, hsa-miR-224-3p, hsa-miR-2276-3p, hsa-miR-2276-5p, hsa-miR-2277-3p, hsa-miR-2278, hsa-miR-2355-3p, hsa-miR-24-3p, hsa-miR-2467-3p, hsa-miR-25-5p, hsa-miR-2681-3p, hsa-miR-2681-5p, hsa-miR-26a-5p, hsa-miR-26b-5p, hsa-miR-27a-3p, hsa-miR-27b-3p, hsa-miR-27b-5p, hsa-miR-297, hsa-miR-299-3p, hsa-miR-301a-3p, hsa-miR-301b-3p, hsa-miR-302a-3p,
hsa-miR-302b-3p, hsa-miR-302c-3p, hsa-miR-302d-3p, hsa-miR-302e, hsa-miR-302f, hsa-miR-30a-5p, hsa-miR-30b-3p, hsa-miR-30b-5p, hsa-miR-30c-1-3p, hsa-miR-30c-2-3p, hsa-miR-30c-5p, hsa-miR-30d-5p, hsa-miR-30e-5p, hsa-miR-3120-3p, hsa-miR-3124-5p, hsa-miR-3129-5p, hsa-miR-3136-3p, hsa-miR-3138, hsa-miR-3140-3p, hsa-miR-3141, hsa-miR-3153, hsa-miR-3154, hsa-miR-3159, hsa-miR-3160-5p, hsa-miR-3163,
hsa-miR-3173-3p, hsa-miR-3174, hsa-miR-3177-5p, hsa-miR-3178, hsa-miR-3180, hsa-miR-3180-3p, hsa-miR-3192-5p, hsa-miR-3196, hsa-miR-3198, hsa-miR-32-3p, hsa-miR-32-5p, hsa-miR-323a-3p, hsa-miR-324-3p, hsa-miR-326, hsa-miR-328-3p, hsa-miR-329-3p, hsa-miR-330-5p, hsa-miR-331-3p, hsa-miR-335-5p, hsa-miR-337-3p, hsa-miR-33a-5p, hsa-miR-33b-3p, hsa-miR-342-3p, hsa-miR-342-5p, hsa-miR-34a-5p,
hsa-miR-3529-3p, hsa-miR-3606-3p, hsa-miR-3609, hsa-miR-361-3p, hsa-miR-3612, hsa-miR-3613-3p, hsa-miR-3614-3p, hsa-miR-3615, hsa-miR-362-3p, hsa-miR-362-5p, hsa-miR-3622b-5p, hsa-miR-363-5p, hsa-miR-3650, hsa-miR-3659, hsa-miR-3664-3p, hsa-miR-3664-5p, hsa-miR-3666, hsa-miR-3675-5p, hsa-miR-3679-5p, hsa-miR-3680-3p, hsa-miR-3683, hsa-miR-3685, hsa-miR-3688-3p, hsa-miR-3689a-3p, hsa-miR-3689b-3p,
hsa-miR-3689c, hsa-miR-3689d, hsa-miR-370-3p, hsa-miR-371a-3p, hsa-miR-371a-5p, hsa-miR-371b-3p, hsa-miR-371b-5p, hsa-miR-372-3p, hsa-miR-372-5p, hsa-miR-373-3p, hsa-miR-373-5p, hsa-miR-374b-3p, hsa-miR-376a-3p, hsa-miR-377-5p, hsa-miR-378a-5p, hsa-miR-383-3p, hsa-miR-384, hsa-miR-3907, hsa-miR-3912-3p, hsa-miR-3918, hsa-miR-3924, hsa-miR-3927-5p, hsa-miR-3929, hsa-miR-3941, hsa-miR-3944-5p,
hsa-miR-3945, hsa-miR-3973, hsa-miR-3978, hsa-miR-421, hsa-miR-424-5p, hsa-miR-425-5p, hsa-miR-4252, hsa-miR-4253, hsa-miR-4257, hsa-miR-4261, hsa-miR-4266, hsa-miR-4270, hsa-miR-4282, hsa-miR-4284, hsa-miR-429, hsa-miR-4294, hsa-miR-4295, hsa-miR-4297, hsa-miR-4305, hsa-miR-4306, hsa-miR-4309, hsa-miR-4314, hsa-miR-4327, hsa-miR-4426, hsa-miR-4428,
hsa-miR-4433a-3p, hsa-miR-4434, hsa-miR-4437, hsa-miR-4441, hsa-miR-4446-5p, hsa-miR-4453, hsa-miR-4458, hsa-miR-4468, hsa-miR-4469, hsa-miR-4473, hsa-miR-4477a, hsa-miR-4478, hsa-miR-4482-3p, hsa-miR-4483, hsa-miR-4486, hsa-miR-4495, hsa-miR-4496, hsa-miR-4500, hsa-miR-4503, hsa-miR-4505, hsa-miR-4508, hsa-miR-450b-5p, hsa-miR-4510, hsa-miR-4516, hsa-miR-4519,
hsa-miR-452-5p, hsa-miR-4520-3p, hsa-miR-4524a-5p, hsa-miR-4524b-5p, hsa-miR-4528, hsa-miR-4531, hsa-miR-4534, hsa-miR-4537, hsa-miR-4538, hsa-miR-454-3p, hsa-miR-455-3p, hsa-miR-455-5p, hsa-miR-4634, hsa-miR-4638-5p, hsa-miR-4639-3p, hsa-miR-4644, hsa-miR-4646-5p, hsa-miR-4647, hsa-miR-4649-3p, hsa-miR-4649-5p, hsa-miR-4651, hsa-miR-4653-3p, hsa-miR-4658, hsa-miR-4659a-3p, hsa-miR-4659b-3p,
hsa-miR-4662a-3p, hsa-miR-4662a-5p, hsa-miR-4662b, hsa-miR-4664-5p, hsa-miR-4666a-3p, hsa-miR-4666b, hsa-miR-4667-3p, hsa-miR-4671-3p, hsa-miR-4676-3p, hsa-miR-4676-5p, hsa-miR-4685-5p, hsa-miR-4693-3p, hsa-miR-4694-3p, hsa-miR-4695-3p, hsa-miR-4695-5p, hsa-miR-4703-3p, hsa-miR-4708-5p, hsa-miR-4711-5p, hsa-miR-4712-5p, hsa-miR-4714-3p, hsa-miR-4716-3p, hsa-miR-4716-5p, hsa-miR-4719, hsa-miR-4722-5p, hsa-miR-4724-5p,
hsa-miR-4728-5p, hsa-miR-4729, hsa-miR-4731-5p, hsa-miR-4735-3p, hsa-miR-4738-5p, hsa-miR-4739, hsa-miR-4755-5p, hsa-miR-4756-5p, hsa-miR-4762-5p, hsa-miR-4764-3p, hsa-miR-4768-3p, hsa-miR-4768-5p, hsa-miR-4769-3p, hsa-miR-4770, hsa-miR-4772-3p, hsa-miR-4777-5p, hsa-miR-4779, hsa-miR-4783-3p, hsa-miR-4787-5p, hsa-miR-4793-3p, hsa-miR-4795-5p, hsa-miR-4796-3p, hsa-miR-4797-5p, hsa-miR-484, hsa-miR-485-5p,
hsa-miR-488-3p, hsa-miR-489-3p, hsa-miR-489-5p, hsa-miR-493-5p, hsa-miR-494-3p, hsa-miR-497-5p, hsa-miR-498-5p, hsa-miR-5001-3p, hsa-miR-5006-3p, hsa-miR-5009-3p, hsa-miR-500a-5p, hsa-miR-500b-5p, hsa-miR-501-5p, hsa-miR-5011-5p, hsa-miR-503-5p, hsa-miR-5047, hsa-miR-507, hsa-miR-508-3p, hsa-miR-5089-3p, hsa-miR-5089-5p, hsa-miR-510-3p, hsa-miR-510-5p, hsa-miR-511-3p, hsa-miR-512-3p, hsa-miR-512-5p,
hsa-miR-513b-3p, hsa-miR-514a-5p, hsa-miR-515-3p, hsa-miR-516a-5p, hsa-miR-518a-5p, hsa-miR-518d-5p, hsa-miR-518e-5p, hsa-miR-518f-5p, hsa-miR-5193, hsa-miR-5196-3p, hsa-miR-5197-5p, hsa-miR-519a-3p, hsa-miR-519a-5p, hsa-miR-519b-3p, hsa-miR-519b-5p, hsa-miR-519c-3p, hsa-miR-519c-5p, hsa-miR-519d-3p, hsa-miR-519e-3p, hsa-miR-520a-3p, hsa-miR-520b-3p, hsa-miR-520c-3p, hsa-miR-520c-5p, hsa-miR-520d-3p, hsa-miR-520e-3p,
hsa-miR-520g-3p, hsa-miR-520h, hsa-miR-522-3p, hsa-miR-522-5p, hsa-miR-523-5p, hsa-miR-526a-5p, hsa-miR-526b-3p, hsa-miR-526b-5p, hsa-miR-527, hsa-miR-541-3p, hsa-miR-541-5p, hsa-miR-542-3p, hsa-miR-545-3p, hsa-miR-545-5p, hsa-miR-548ac, hsa-miR-548ae-3p, hsa-miR-548ah-3p, hsa-miR-548ah-5p, hsa-miR-548aj-3p, hsa-miR-548aj-5p, hsa-miR-548am-3p, hsa-miR-548aq-3p, hsa-miR-548aw, hsa-miR-548az-5p, hsa-miR-548bb-3p,
hsa-miR-548d-3p, hsa-miR-548e-5p, hsa-miR-548f-5p, hsa-miR-548g-5p, hsa-miR-548h-3p, hsa-miR-548j-3p, hsa-miR-548l, hsa-miR-548m, hsa-miR-548n, hsa-miR-548p, hsa-miR-548t-5p, hsa-miR-548u, hsa-miR-548x-3p, hsa-miR-548x-5p, hsa-miR-548z, hsa-miR-556-5p, hsa-miR-557, hsa-miR-5580-5p, hsa-miR-5581-5p, hsa-miR-5582-5p, hsa-miR-5584-5p, hsa-miR-5585-5p, hsa-miR-5586-3p, hsa-miR-5586-5p, hsa-miR-5589-5p,
hsa-miR-5590-5p, hsa-miR-561-5p, hsa-miR-567, hsa-miR-5680, hsa-miR-5681a, hsa-miR-5692a, hsa-miR-5693, hsa-miR-5696, hsa-miR-5698, hsa-miR-570-3p, hsa-miR-5702, hsa-miR-5703, hsa-miR-574-5p, hsa-miR-575, hsa-miR-577, hsa-miR-578, hsa-miR-5787, hsa-miR-584-5p, hsa-miR-590-3p, hsa-miR-595, hsa-miR-603, hsa-miR-607, hsa-miR-6079, hsa-miR-608, hsa-miR-6082,
hsa-miR-6083, hsa-miR-6086, hsa-miR-6088, hsa-miR-6089, hsa-miR-610, hsa-miR-6125, hsa-miR-6127, hsa-miR-6129, hsa-miR-6130, hsa-miR-6133, hsa-miR-6134, hsa-miR-615-3p, hsa-miR-616-5p, hsa-miR-619-5p, hsa-miR-627-3p, hsa-miR-628-3p, hsa-miR-629-5p, hsa-miR-640, hsa-miR-642a-5p, hsa-miR-646, hsa-miR-648, hsa-miR-6499-3p, hsa-miR-650, hsa-miR-6501-3p, hsa-miR-6505-5p,
hsa-miR-6506-5p, hsa-miR-6507-3p, hsa-miR-6507-5p, hsa-miR-6511a-3p, hsa-miR-6511a-5p, hsa-miR-6511b-3p, hsa-miR-6513-3p, hsa-miR-6514-3p, hsa-miR-6514-5p, hsa-miR-6516-5p, hsa-miR-652-3p, hsa-miR-655-5p, hsa-miR-658, hsa-miR-663a, hsa-miR-663b, hsa-miR-665, hsa-miR-671-3p, hsa-miR-671-5p, hsa-miR-6728-3p, hsa-miR-6729-5p, hsa-miR-6730-5p, hsa-miR-6731-5p, hsa-miR-6733-5p, hsa-miR-6736-3p, hsa-miR-6737-5p,
hsa-miR-6739-5p, hsa-miR-6741-3p, hsa-miR-6742-5p, hsa-miR-6745, hsa-miR-6746-5p, hsa-miR-6747-5p, hsa-miR-6748-5p, hsa-miR-6749-3p, hsa-miR-675-3p, hsa-miR-6750-5p, hsa-miR-6752-5p, hsa-miR-6754-5p, hsa-miR-6756-5p, hsa-miR-6759-5p, hsa-miR-676-3p, hsa-miR-6764-5p, hsa-miR-6765-5p, hsa-miR-6766-5p, hsa-miR-6771-5p, hsa-miR-6778-3p, hsa-miR-6778-5p, hsa-miR-6779-5p, hsa-miR-6780a-5p, hsa-miR-6783-5p, hsa-miR-6785-5p,
hsa-miR-6787-3p, hsa-miR-6787-5p, hsa-miR-6788-5p, hsa-miR-6790-3p, hsa-miR-6790-5p, hsa-miR-6791-3p, hsa-miR-6792-5p, hsa-miR-6793-5p, hsa-miR-6794-3p, hsa-miR-6797-5p, hsa-miR-6799-5p, hsa-miR-6801-5p, hsa-miR-6806-5p, hsa-miR-6807-5p, hsa-miR-6808-5p, hsa-miR-6809-5p, hsa-miR-6811-3p, hsa-miR-6812-5p, hsa-miR-6816-5p, hsa-miR-6817-3p, hsa-miR-6817-5p, hsa-miR-6818-5p, hsa-miR-6819-5p, hsa-miR-6821-3p, hsa-miR-6822-5p,
hsa-miR-6823-5p, hsa-miR-6828-3p, hsa-miR-6828-5p, hsa-miR-6829-3p, hsa-miR-6830-5p, hsa-miR-6832-3p, hsa-miR-6833-3p, hsa-miR-6835-5p, hsa-miR-6836-3p, hsa-miR-6837-5p, hsa-miR-6838-5p, hsa-miR-6840-5p, hsa-miR-6842-5p, hsa-miR-6844, hsa-miR-6845-3p, hsa-miR-6847-3p, hsa-miR-6847-5p, hsa-miR-6851-5p, hsa-miR-6858-3p, hsa-miR-6862-5p, hsa-miR-6867-5p, hsa-miR-6873-3p, hsa-miR-6875-3p, hsa-miR-6878-5p, hsa-miR-6880-5p,
hsa-miR-6881-5p, hsa-miR-6882-3p, hsa-miR-6882-5p, hsa-miR-6883-5p, hsa-miR-6884-5p, hsa-miR-6888-5p, hsa-miR-6890-3p, hsa-miR-6891-5p, hsa-miR-6892-3p, hsa-miR-6893-3p, hsa-miR-6893-5p, hsa-miR-7-1-3p, hsa-miR-7-2-3p, hsa-miR-7-5p, hsa-miR-7106-5p, hsa-miR-7107-5p, hsa-miR-7108-5p, hsa-miR-7109-3p, hsa-miR-711, hsa-miR-7110-3p, hsa-miR-7110-5p, hsa-miR-7112-3p, hsa-miR-7114-5p, hsa-miR-7155-3p, hsa-miR-7156-3p,
hsa-miR-7159-3p, hsa-miR-7160-5p, hsa-miR-7161-5p, hsa-miR-7162-3p, hsa-miR-744-5p, hsa-miR-758-5p, hsa-miR-760, hsa-miR-766-3p, hsa-miR-767-3p, hsa-miR-770-5p, hsa-miR-7703, hsa-miR-7705, hsa-miR-7847-3p, hsa-miR-7849-3p, hsa-miR-7854-3p, hsa-miR-7977, hsa-miR-8055, hsa-miR-8071, hsa-miR-8079, hsa-miR-8082, hsa-miR-8085, hsa-miR-8485, hsa-miR-873-5p, hsa-miR-889-3p, hsa-miR-892c-3p,
hsa-miR-892c-5p, hsa-miR-92a-2-5p, hsa-miR-92a-3p, hsa-miR-92b-3p, hsa-miR-93-5p, hsa-miR-940, hsa-miR-942-5p, hsa-miR-95-5p, hsa-miR-9500, hsa-miR-96-5p, hsa-miR-98-5p
